epsilon DNA polymerase complex (GO:0008622)
Mus musculus, miEAA, GO Annotations indirect mature

microRNAs (2):
- mmu-miR-3065-5p
- mmu-miR-350-3p
